# L-methionine:glyoxylate transaminase activity

Organism: Homo sapiens
Source: Gene Ontology annotations
Aspect: molecular function
Evidence codes: IDA direct assay; IEA electronic annotation

Catalysis of the reaction: glyoxylate + L-methionine = 4-methylsulfanyl-2-oxobutanoate + glycine.

Genes annotated directly (1):
- AADAT (aminoadipate aminotransferase): enables, IDA PMID:18620547; IEA

Identifier: GO:0050094
Synonyms: methionine-glyoxylate transaminase activity
Parent terms: is a L-methionine:oxo-acid transaminase activity
